persistent hyperplastic primary vitreous
Rattus norvegicus, Alliance of Genome Resources disease annotations

A developmental vitreous disease that is characterized by leukocoria, strabismus and vision loss, caused by failure of primary vitreous and hyaloid vasculature to regress during embryological development.

Identifier: DOID:0060282
Synonyms: persistent fetal vasculature syndrome; persistent hyaloid arteries; Persistent Hyaloid Artery; persistent hyaloid vasculature; persistent hyaloid vasculatures
Parent terms: is a Eye Abnormalities; is a vitreous disease
Evidence codes: IEA electronic annotation

Associated genes (2):
- Atoh7 (atonal bHLH transcription factor 7): implicated via orthology, IEA based on ATOH7 (Hsa)
- Pdgfb (platelet derived growth factor subunit B): implicated via orthology, IEA based on PDGFB (Hsa)
